POU5F1 (POU class 5 homeobox 1)
Homo sapiens, DoRothEA

Confidence scale: A (highest, curated) to E (lowest, predicted from motifs or co-expression)

Confidence C, negative mode of regulation (2):
CDX2, ID2

Confidence C, positive mode of regulation (70):
- ADGRL2 (adhesion G protein-coupled receptor L2)
- ADGRV1 (adhesion G protein-coupled receptor V1)
- ANGPT1 (angiopoietin 1)
- ANK1 (ankyrin 1)
- ANK2 (ankyrin 2)
- ANK3 (ankyrin 3)
- ANKS1B (ankyrin repeat and sterile alpha motif domain containing 1B)
- BCAR3 (BCAR3 adaptor protein, NSP family member)
- BCR (BCR activator of RhoGEF and GTPase)
- CACNA1C (calcium voltage-gated channel subunit alpha1 C)
- CADPS (calcium dependent secretion activator)
- CLASP2 (cytoplasmic linker associated protein 2)
- CNTNAP2 (contactin associated protein 2)
- COBL (cordon-bleu WH2 repeat protein)
- CPNE4 (copine 4)
- CRIPTO (cripto, EGF-CFC family member)
- DENND2B (DENN domain containing 2B)
- DNMBP (dynamin binding protein)
- DPYSL2 (dihydropyrimidinase like 2)
- EBF1 (EBF transcription factor 1)
- EPB41L2 (erythrocyte membrane protein band 4.1 like 2)
- EPHA4 (EPH receptor A4)
- FAT1 (FAT atypical cadherin 1)
- GALNT10 (polypeptide N-acetylgalactosaminyltransferase 10)
- GAS7 (growth arrest specific 7)
- GCNT2 (glucosaminyl (N-acetyl) transferase 2 (I blood group))
- GPC6 (glypican 6)
- GRIP1 (glutamate receptor interacting protein 1)
- IGF2BP3 (insulin like growth factor 2 mRNA binding protein 3)
- INPP5D (inositol polyphosphate-5-phosphatase D)
- JMJD1C (jumonji domain containing 1C)
- KIAA1217 (KIAA1217)
- KIFC3 (kinesin family member C3)
- LDLRAD3 (low density lipoprotein receptor class A domain containing 3)
- LEFTY1 (left-right determination factor 1)
- LIMCH1 (LIM and calponin homology domains 1)
- LRRK1 (leucine rich repeat kinase 1)
- MACF1 (microtubule actin crosslinking factor 1)
- MAGI2 (membrane associated guanylate kinase, WW and PDZ domain containing 2)
- MAP2K5 (mitogen-activated protein kinase kinase 5)
- NANOG (Nanog homeobox)
- NAV1 (neuron navigator 1)
- NEDD4L (NEDD4 like E3 ubiquitin protein ligase)
- NRXN3 (neurexin 3)
- OSBPL10 (oxysterol binding protein like 10)
- PATJ (PATJ crumbs cell polarity complex component)
- RABGAP1L (RAB GTPase activating protein 1 like)
- RUNX1T1 (RUNX1 partner transcriptional co-repressor 1)
- SASH1 (SAM and SH3 domain containing 1)
- SBF2 (SET binding factor 2)
- SHROOM3 (shroom family member 3)
- SMAD3 (SMAD family member 3)
- SNRPN (small nuclear ribonucleoprotein polypeptide N)
- SORBS2 (sorbin and SH3 domain containing 2)
- SOX2 (SRY-box transcription factor 2)
- SPATS2L (spermatogenesis associated serine rich 2 like)
- SPTBN1 (spectrin beta, non-erythrocytic 1)
- STK10 (serine/threonine kinase 10)
- SYNE1 (spectrin repeat containing nuclear envelope protein 1)
- SYNE2 (spectrin repeat containing nuclear envelope protein 2)
- TACC2 (transforming acidic coiled-coil containing protein 2)
- TCF4 (transcription factor 4)
- TIAM2 (TIAM Rac1 associated GEF 2)
- TJP2 (tight junction protein 2)
- TMEM131L (transmembrane 131 like)
- TNRC6B (trinucleotide repeat containing adaptor 6B)
- TRIM2 (tripartite motif containing 2)
- WNT5B (Wnt family member 5B)
- ZEB2 (zinc finger E-box binding homeobox 2)
- ZNF532 (zinc finger protein 532)
